Compounds and their targets, Probes & Drugs
Organism: Homo sapiens
Each line gives the genes, then the name.

PARP1 (biochemical pActivity 6.92) -> PD181811
PARP1 (biochemical pActivity 6.94) -> Benzo[c][1,5]naphthyridin-6(5H)-one
PARP1 (biochemical pActivity 7.0) -> PD179728
PARP1 (biochemical pActivity 7.01) -> PARP1-IN-8
PARP1 (biochemical pActivity 7.02) -> PD183404
PARP1 (biochemical pActivity 7.06) -> PD218195
PARP1 (biochemical pActivity 7.06); PARP2 (biochemical pActivity 8.05) -> PD180903
PARP1 (biochemical pActivity 7.15) -> PD180666
PARP1 (biochemical pActivity 7.15); PARP2 (biochemical pActivity 8.1) -> PD180935
PARP1 (biochemical pActivity 7.16; cellular pActivity 6.4) -> PD174482
PARP1 (biochemical pActivity 7.17; cellular pActivity 6.15) -> PD217449
PARP1 (biochemical pActivity 7.22); PARP2 (biochemical pActivity 7.08) -> PD005033
PARP1 (biochemical pActivity 7.3) -> PD218524
PARP1 (biochemical pActivity 7.3); PARP2 (inhibitor; drug target); PARP3 (inhibitor; drug target) -> E7016
PARP1 (biochemical pActivity 7.35); PARP2 (biochemical pActivity 4.9) -> BYK 204165
PARP1 (biochemical pActivity 7.35); PARP2 (biochemical pActivity 5.38) -> BYK204165
PARP1 (biochemical pActivity 7.37); POLB (biochemical pActivity 4.05); RORC (biochemical pActivity 4.95) -> WAY-389228
PARP1 (biochemical pActivity 7.54) -> PD218234
PARP1 (biochemical pActivity 7.62); PARP2 (cellular pActivity 5.43); PARP3 (cellular pActivity 5.43) -> PD180667
PARP1 (biochemical pActivity 7.62); PARP2 (cellular pActivity 6.14); PARP3 (cellular pActivity 6.14) -> PD179908
PARP1 (biochemical pActivity 7.64) -> PD181483
PARP1 (biochemical pActivity 7.7); PARP2 (biochemical pActivity 8.22) -> CEP-9722
PARP1 (biochemical pActivity 7.85); PARP2 (cellular pActivity 6.35); PARP3 (cellular pActivity 6.35) -> PD179833
PARP1 (biochemical pActivity 7.89); PARP2 (biochemical pActivity 5.5); KCNH2 (biochemical pActivity 5.58) -> FR-257516
PARP1 (biochemical pActivity 7.92) -> PD128834
PARP1 (biochemical pActivity 7.9; cellular pActivity 7.57) -> NMS-P515
PARP1 (biochemical pActivity 8.05) -> Phthalazine ketone derivative 3
PARP1 (biochemical pActivity 8.1) -> Phthalazine ketone derivative 2
PARP1 (biochemical pActivity 8.19) -> AG-014376
PARP1 (biochemical pActivity 8.2) -> PARP1-IN-29
PARP1 (biochemical pActivity 8.22) -> WD2000-012547
PARP1 (biochemical pActivity 8.22) -> Phthalazine ketone derivative 1
PARP1 (biochemical pActivity 8.23) -> N-Descyclopropanecarbaldehyde Olaparib
PARP1 (biochemical pActivity 8.3) -> KU-0058684
PARP1 (biochemical pActivity 8.3) -> AZ3391
PARP1 (biochemical pActivity 8.3; cellular pActivity 8.22) -> GJW
PARP1 (biochemical pActivity 8.3; cellular pActivity 8.52); PARP2 (biochemical pActivity 8.7) -> VELIPARIB
PARP1 (biochemical pActivity 8.42) -> Niraparib metabolite M1
PARP1 (biochemical pActivity 8.49); PARP2 (cellular pActivity 7.62); PARP3 (cellular pActivity 7.62) -> MK-4827 Racemate
PARP1 (biochemical pActivity 8.4; cellular pActivity 8.52) -> ABT-888 dihydrochloride
